# chl

Organism: Homo sapiens
Source: Harmonizome dataset GeneRIF Biological Term Annotations
Set type: biological term
Association: gene-biological term associations from literature-supported statements describing functions of genes
Measurement: association by literature curation

Genes (21):
- CD68 (CD68 molecule)
- ABCC1 (ATP binding cassette subfamily C member 1 (ABCC1 blood group))
- JAK2 (Janus kinase 2)
- STAT5B (signal transducer and activator of transcription 5B)
- PRDM1 (PR/SET domain 1)
- BCL3 (BCL3 transcription coactivator)
- NFKBIA (NFKB inhibitor alpha)
- CD99 (CD99 molecule (Xg blood group))
- ATF3 (activating transcription factor 3)
- IL6 (interleukin 6)
- SPI1 (Spi-1 proto-oncogene)
- CFLAR (CASP8 and FADD like apoptosis regulator)
- REL (REL proto-oncogene, NF-kB subunit)
- FOXO1 (forkhead box O1)
- PML (PML nuclear body scaffold)
- MET (MET proto-oncogene, receptor tyrosine kinase)
- BCL2 (BCL2 apoptosis regulator)
- MST1R (macrophage stimulating 1 receptor)
- SATB1 (SATB homeobox 1)
- IL2RA (interleukin 2 receptor subunit alpha)
- HLA-A (major histocompatibility complex, class I, A)
